Organism: Mus musculus
Source: Alliance of Genome Resources disease annotations
Evidence codes: IEA electronic annotation

Associated genes (1):
- Fgfr1 (fibroblast growth factor receptor 1): implicated via orthology, IEA based on FGFR1 (Hsa)

Disease: osteoglophonic dysplasia
An osteochondrodysplasia characterized by rhizomelic dwarfism, craniosynostosis, prominent supraorbital ridge, depressed nasal bridge, nonossifying bone lesions, and multiple unerupted teeth that has material basis in heterozygous missense mutation in the FGFR1 gene on chromosome 8p11.23.
Identifier: DOID:0111532
Synonyms: Fairbank-Keats syndrome; OGD; osteoglophonic dwarfism
Parent terms: is a autosomal dominant disease; is a osteochondrodysplasia
